GO term: purine nucleosidase activity
Species: Candida albicans SC5314
Database: Gene Ontology annotations
Description: Catalysis of the reaction: a N-D-ribosylpurine + H2O = a purine + D-ribose.
Identifier: GO:0008477
Synonyms: purine nucleosidase reaction
Parent terms: is a hydrolase activity, hydrolyzing N-glycosyl compounds
Aspect: molecular function
Evidence codes: IBA biological aspect of ancestor

Genes annotated directly (1):
- CAALFM_C207430CA (trifunctional uridine nucleosidase/nicotinamide riboside hydrolase/nicotinic acid riboside hydrolase): enables, IBA
